FRS-mediated FGFR3 signaling
Homo sapiens, miEAA, miRPathDB Reactome mature

microRNAs (16):
- hsa-miR-140-5p
- hsa-miR-152-3p
- hsa-miR-181a-5p
- hsa-miR-200b-3p
- hsa-miR-206
- hsa-miR-27a-3p
- hsa-miR-376c-3p
- hsa-miR-429
- hsa-miR-433-3p
- hsa-miR-4632-3p
- hsa-miR-4643
- hsa-miR-543
- hsa-miR-548b-3p
- hsa-miR-622
- hsa-miR-6716-5p
- hsa-miR-7109-3p
